GO term: positive regulation of glucosylceramide catabolic process
Species: Rattus norvegicus
Database: Gene Ontology annotations
Description: Any process that activates or increases the frequency, rate or extent of glucosylceramide catabolic process.
Identifier: GO:2000753
Synonyms: positive regulation of glucosylceramide breakdown; positive regulation of glucosylceramide catabolism; positive regulation of glucosylceramide degradation
Parent terms: is a positive regulation of lipid catabolic process; is a regulation of glucosylceramide catabolic process
Regulates: positively regulates glucosylceramide catabolic process
Aspect: biological process
Evidence codes: ISO sequence orthology

Genes annotated directly (1):
- Prkcd (protein kinase C, delta): involved in, ISO
